Transcription factor: HOXD3 (homeobox D3)
Species: Homo sapiens
Database: TFLink, small-scale evidence

Targets (5):
- PLAU (plasminogen activator, urokinase): inferred by curator [TRRUST]; PMID 29087512, 14610084
- ITGA5 (integrin subunit alpha 5): inferred by curator [TRED, TRRUST]; PMID 17202159, 29087512, 14610084
- ITGB3 (integrin subunit beta 3): inferred by curator [TRED, TRRUST]; PMID 17202159, 29087512, 14610084
- ITGAV (integrin subunit alpha V): inferred by curator [TRRUST]; PMID 29087512, 14610084
- ITGB1 (integrin subunit beta 1): inferred by curator [TRED, TRRUST]; PMID 17202159, 29087512, 14610084
